Organism: Mus musculus
Source: Gene Ontology annotations
Aspect: cellular component
Evidence codes: IBA biological aspect of ancestor; IDA direct assay; ISO sequence orthology

Genes annotated directly (4):
- Lin37 (lin-37 DREAM MuvB core complex component): part of, IBA
- Cltc (clathrin heavy chain): part of, ISO PMID:18548008
- Flna (filamin, alpha): part of, ISO PMID:18548008
- Mybl2 (Myb proto-oncogene like 2): part of, IDA PMID:18548008

GO term: Myb complex
A multisubunit complex consisting of Myb and other proteins that regulates site specific DNA replication, gene amplification and transcriptional repression.
Identifier: GO:0031523
Synonyms: Myeloblastosis proto-oncogene protein complex
Parent terms: is a nuclear protein-containing complex
